Organism: Xenopus laevis
Source: Gene Ontology annotations
Aspect: molecular function
Evidence codes: IEA electronic annotation

Genes annotated directly (1):
- aldh4a1.L (aldehyde dehydrogenase 4 family member A1 L homeolog): enables, IEA

GO term: L-glutamate gamma-semialdehyde dehydrogenase (NAD+) activity
L-glutamate 5-semialdehyde + NAD+ + H2O = L-glutamate + NADH + 2 H+.
Identifier: GO:0003842
Parent terms: is a aldehyde dehydrogenase (NAD+) activity
